# GO0002151 g quadruplex rna binding

Organism: Mus musculus
Source: miEAA, miRWalk GO mature

microRNAs (5):
- mmu-miR-324-3p
- mmu-miR-9-5p
- mmu-let-7b-5p
- mmu-miR-301b-3p
- mmu-miR-7b-5p
